Disease: nerve compression syndrome
Species: Caenorhabditis elegans
Database: Alliance of Genome Resources disease annotations
Description: Mechanical compression of nerves or nerve roots from internal or external causes. These may result in a conduction block to nerve impulses (due to MYELIN SHEATH dysfunction) or axonal loss. The nerve and nerve sheath injuries may be caused by ISCHEMIA; INFLAMMATION; or a direct mechanical effect.
Identifier: DOID:573
Synonyms: entrapment neuropathies; entrapment neuropathy; external nerve compression syndromes; internal nerve compression syndromes; nerve compression syndromes; nerve entrapment
Parent terms: is a syndrome; is a peripheral nervous system disease
Child terms with annotated genes: carpal tunnel syndrome (2)
Evidence codes: IEA electronic annotation

Associated genes (1):
- B0001.4 (putative uridine-cytidine kinase;uridine/cytidine kinase): marker via orthology, IEA based on Uck1 (Rno)

Further genes annotated to more specific terms (2):
R09H10.3, ZK697.8
